Organism: Homo sapiens
Source: Enrichr library Rummagene signatures
Set type: gene sets mined from supplementary tables of open-access papers
Resource: https://rummagene.com/

Labelled up (14):
C1QB CFI C1QA FGG C1QC FCGR2A FCGR3B C3AR1 FCGR3A ITGB2 CFH PTAFR ITGAL C1S

Gene set: PMC7772531-mmc1.xlsx-DOWN LGG - UP ACBRI371-Staphylococcus Aureus Infection
Study: PMC7772531
